Organism: Homo sapiens
Source: Harmonizome dataset GO Biological Process Annotations
Set type: biological process
Association: gene-biological process associations from curated gene annotations
Measurement: association by literature curation

Genes (13):
- PTX3 (pentraxin 3)
- AATF (apoptosis antagonizing transcription factor)
- CST3 (cystatin C)
- JAK3 (Janus kinase 3)
- HBEGF (heparin binding EGF like growth factor)
- ABCA7 (ATP binding cassette subfamily A member 7)
- ITM2B (integral membrane protein 2B)
- OGA (O-GlcNAcase)
- APCS (amyloid P component, serum)
- ACER2 (alkaline ceramidase 2)
- BACE2 (beta-secretase 2)
- TINF2 (TERF1 interacting nuclear factor 2)
- TMEM59 (transmembrane protein 59)

Gene set: negative regulation of glycoprotein metabolic process
Any process that stops, prevents or reduces the frequency, rate or extent of glycoprotein metabolic process. (Gene Ontology, GO_1903019)
Link: http://amigo.geneontology.org/amigo/term/GO:1903019
